microRNA set: GCGCGGC
Species: Homo sapiens
Database: miEAA, miRBase Seed family mature

microRNAs (1):
- hsa-miR-4479
